Organism: Homo sapiens
Source: TFLink, small- and large-scale evidence

Targets (56):
- MRPL13 (mitochondrial ribosomal protein L13)
- CCDC77 (coiled-coil domain containing 77)
- MVB12A (multivesicular body subunit 12A)
- LRR1 (leucine rich repeat protein 1)
- KIRREL1 (kirre like nephrin family adhesion molecule 1)
- CUX1 (cut like homeobox 1)
- MEGF10 (multiple EGF like domains 10)
- ANKRD27 (ankyrin repeat domain 27)
- STAT6 (signal transducer and activator of transcription 6)
- POLG (DNA polymerase gamma, catalytic subunit)
- ANKRD34B (ankyrin repeat domain 34B)
- RPS29 (ribosomal protein S29)
- GSTCD (glutathione S-transferase C-terminal domain containing)
- CCNJL (cyclin J like)
- GALNT4 (polypeptide N-acetylgalactosaminyltransferase 4)
- FRA10AC1 (FRA10A associated CGG repeat 1)
- LIMD1 (LIM domain containing 1)
- MBTPS2 (membrane bound transcription factor peptidase, site 2)
- RANBP9 (RAN binding protein 9)
- RAB37 (RAB37, member RAS oncogene family)
- LRWD1 (leucine rich repeats and WD repeat domain containing 1)
- MRPL39 (mitochondrial ribosomal protein L39)
- UBE2I (ubiquitin conjugating enzyme E2 I)
- SPACA9 (sperm acrosome associated 9)
- GAPDH (glyceraldehyde-3-phosphate dehydrogenase)
- LCP1 (lymphocyte cytosolic protein 1)
- INTS12 (integrator complex subunit 12)
- SLC44A1 (solute carrier family 44 member 1)
- MTBP (MDM2 binding protein)
- MICAL1 (microtubule associated monooxygenase, calponin and LIM domain containing 1)
- SLC27A6 (solute carrier family 27 member 6)
- RTTN (rotatin)
- THOC1 (THO complex subunit 1)
- GNAO1 (G protein subunit alpha o1)
- TSEN54 (tRNA splicing endonuclease subunit 54)
- FAM133B (family with sequence similarity 133 member B)
- RNF130 (ring finger protein 130)
- LRRC63 (leucine rich repeat containing 63)
- GNAL (G protein subunit alpha L)
- HOXD1 (homeobox D1)
- LDHA (lactate dehydrogenase A)
- POC1B (POC1 centriolar protein B)
- RASL10A (RAS like family 10 member A)
- CNR1 (cannabinoid receptor 1)
- CASKIN2 (CASK interacting protein 2)
- RBM24 (RNA binding motif protein 24)
- HELB (DNA helicase B)
- KDM5A (lysine demethylase 5A)
- CERS4 (ceramide synthase 4)
- CCNB2 (cyclin B2)
- UNKL (unk like zinc finger)
- FXYD5 (FXYD domain containing ion transport regulator 5)
- MCCC1 (methylcrotonyl-CoA carboxylase subunit 1)
- APPBP2 (amyloid beta precursor protein binding protein 2)
- LSG1 (large 60S subunit nuclear export GTPase 1)
- ZNF396 (zinc finger protein 396)

Transcription factor: ZNF777 (zinc finger protein 777)
